# LS411N

Organism: Homo sapiens
Source: Harmonizome dataset Achilles Cell Line Gene Essentiality Profiles
Set type: cell line
Association: gene-cell line associations by sensitivity of cell line to gene knockdown
Measurement: relative cell proliferation

disease: colorectal carcinoma (Cell Line Ontology, CLO_0007406)

Increased fitness (260):
ADPRHL1 GPX4 CARD14 ST7 ZNF610 RNF167 ADCY3 AP3M2 UBE2D3 SLC16A14 DCX TBX4 PKHD1 NPEPPS OR5M1 CDX4 THOC6 ZNF322P1 KRT6A SPNS1 PRDM7 SRRM1 SERPINB12 GFOD2 RUVBL1
B4GALT7 B3GAT3 PIP5K1C CDH7 POLDIP3 ENPP3 TWIST1 COPZ1 SLC17A5 ARG1 CIB2 CNNM4 ODC1 KRT6C CBR1 TNP1 POM121C PPT1 PFN1 SLC25A18 ZNF525 EPHA4 FKBP1A FGF3 CYP2B6
E4F1 ZNF845 MBD2 GVINP1 KPNA3 KHDRBS2 GTF2F1 PPP4C ADAMTSL4 P2RX4 KLRC3 SLC39A7 STON1-GTF2A1L REG1B KNG1 MMP2 RAX2 KCTD7 MED28 LEP MAPKAPK2 DDX19B RHBDD3 PTGR2 TNFAIP8
SLC25A12 PSMA3 MEX3B SLC13A3 MED9 GTF2A1L ZNF569 SORCS3 PIK3R2 PCSK9 PSMB7 UGCG WWOX CACNA2D1 ZNF322 PRAG1 PKN1 ESRRA TUBB2A DMRT3 CLDN3 ADGRF1 SREBF2 BST1 CHD2
BGLAP FZD4 RIC8B RTP1 RASSF2 FAU GMPS CHD1 EFHB GGPS1 ULBP1 ZNF587 ADGRG5 IRF8 CCL26 PZP PHACTR3 EFCAB3 BCLAF3 DPP8 CLSTN2 CAMK2G PAPOLG CD300C TUSC2
CST4 PSMD8 NUDT13 BCL7C PDXK KRT6B TTC23 HOXD11 CAMK1D MINK1 IK ACSL3 UBA1 SLC4A9 RPP38 DNMT1 MTM1 CDK18 SLC30A8 TRPV3 SPOCK1 WBP11 DHX8 CHST12 FOXB1
LIPE TPO PHF5A RAPH1 GNPTAB CASP5 MAPK13 SEC23A MORF4L1 TCOF1 RAB28 EIF3J TNFSF12-TNFSF13 ABAT AOC3 TNFRSF17 TRIP10 ZNF560 TULP3 VHL GLS2 TRIM23 TM9SF2 AP4S1 KDM4A
EGFR PCGF6 ECEL1 PSMD11 PPME1 CEBPZ LPP COPE UGP2 KITLG ENAH RHOV HRK EDAR ADRM1 KIR2DL4 PCDH15 IL17RE PPT2-EGFL8 NUP58 CCT6A MRPL37 TMX3 ZNF207 CSNK1E
POLR2A GABBR2 FBXL20 DLX1 DDX6 PLCB3 TRPC4 SLC4A2 SP2 PLAAT1 PEX11B PKD2L2 CDC25B PSMA2 EPX TONSL MAT1A ZCCHC9 ZNF211 UBE2R2 DSTYK CCNL1 FBXO24 ATP5PB IL17C
ACVRL1 PRG3 FMNL1 CRELD1 SPATA8 EPS15 FBXW4P1 ZNF701 B3GAT2 LEFTY1 ADAM21 TRPM1 OR7G2 EIF2B5 LSM2 CLNS1A MEF2A GUCA1A DDIT4 TRIP6 CNBP ARFGAP3 DNTT HSF1 SOX9
ORM1 PSMA4 PMF1-BGLAP TRPM4 CACNA2D3 EPRS1 FAM131B MRM2 FOXE3 RPS6KL1

Decreased fitness (229):
BMPR2, GLUL, MITF, NUCB1, SLC7A1, PTGR3, CCR1, KCTD6, FYN, PRKX, MC3R, SLC4A1, SORD, CLK2P1, PCYOX1, IFNGR1, KAT7, RAPGEFL1, TERF1, TSPAN17, KRT23, SMAD5, TLR4, TOPORS, ZNF479,
SLC35B4, DDR2, IL1RAPL2, GPR141, ZNF792, HNRNPC, WWP2, SERHL2, TIPE2, CPB1, NUP107, POLG2, SFN, ZNF430, RPS6KA3, RDH10, ATP2B1, MBIP, TARDBP, MCTP1, HMGN1, CHML, SNRPG, AIF1L, CELA2A,
ZNF273, ZNF420, MAP7D1, CAB39, PLOD2, CALCR, KLF15, MTHFR, UCK1, NFATC2, ZNF432, IMP4, ADSS1, SPINK6, LRFN1, DPP6, IL9R, SKAP1, USP54, SYNJ2, OR1S2, GCH1, ATP8A2, GOLGA4, VRK3,
ZNF689, OAT, MOGAT1, ZBTB26, BTAF1, CHUK, SLC37A2, UBE2F, ACAT1, FAS, HECW2, FCGR2C, IRAG2, GRK1, OR5AU1, BRF2, RNF149, LOXL4, MLH1, OR2G2, MDFI, PAPPA2, GATA4, CDKN1C, UGT2B4,
LIMK2, MAPKAPK5, ZNF160, TBX5, PDE6B, HNMT, ACO1, ZNF665, PIAS3, PPA1, PRTN3, ESM1, BMP7, WNK3, PDHA1, SNAPC3, NDUFB6, CTNNB1, GRAP2, OR7E5P, SRSF1, CDK13, DNAJB11, GTF2A1, COL14A1,
EXOC2, TAAR2, UBE2G1, WNK1, PLAGL1, SLC35D4, TPMT, MPPED1, MYBPH, PGM1, BTK, GNGT2, COX8A, APC, NCOA2, GPR22, MMP8, SERPINA12, TARBP1, C19orf48P, ZNF45, CACNG4, PRKAB2, ZNF473, MUCL3,
PCDHB4, PLEKHA5, FECH, BRD1, RNF141, SDR9C7, KIF5B, BDH2, EPS8, KYNU, SLC39A13, FDPS, DUSP22, FUBP1, SLCO1B7, MEN1, ALPG, PLXNA3, LHX8, CCNG1, SRGAP2, GRM5, HMOX2, SUOX, TNKS,
ICMT, CPE, LRRK2, FH, NUP98, TCL1A, ZNF628, TSPO, TUSC3, PECAM1, GRK5, ENPP5, PA2G4, ZNF805, TSC2, COBL, LYN, ZNF585A, CYP2C9, EXO1, ZNF613, IL31RA, HNRNPL, LMO7, CNOT4,
PABPC1, SSBP4, PTPN12, PRF1, TAS2R1, MRGPRF, PLAU, PTH2R, RAB7A, GUCY1B2, PTPRF, ACTN4, SPCS2, PGM5, NEIL2, BAZ1A, ATP6V0A4, OXSR1, E2F1, GUCY2C, PRPH2, SUPV3L1, OSR2, IFNA14, MAP3K15,
SRRM2, USP13, PRDM11, BRAF
